Organism: Homo sapiens
Source: miEAA, NPInter precursor

microRNAs (2):
hsa-mir-137, hsa-mir-24-1

microRNA set: NONHSAG015128
